DNMT3B (DNA methyltransferase 3 beta) (part 2 of 4)
Homo sapiens, GTRD 20.06

Method: at least one ChIP-seq meta-cluster of the factor in the promoter, -1000 to +100 bp from the transcription start site

Bound genes, continued:
AC021534.1, RHBDF1, GRWD1, TIA1, KAT8, LCEP1, ANP32A, DBI, TMEM237, SREBF1, LOC730668, CHMP6, TUFT1, RPL35AP17, ASTILCS, ENSG00000282988, PLPP2, SGF29, AC040169.3, RNU7-43P, H2AC8, SCARNA16, ENSG00000279610, PPT1, PARVB,
COG7, FLNC-AS1, UBLCP1, ENSG00000275948, KIF7, SURF1, ENSG00000271970, TRIT1, TPM4, ADAMTSL4-AS2, PLAUR, METTL2B, EIF4G3, CHAF1A, LINC02908, FFAR1, RAB11FIP3, ATP5MF, CCM2, ENSG00000273800, UBE2D1, AGER, AC004263.1, ENSG00000277611, LINC03015,
GNL3, ID1, MUS81, TGOLN2, LRRC37A16P, SLC66A3, KNSTRN, TMEM94, KRABD3, RN7SL704P, PIGO, ENSG00000231856, AP001412.1, PRKAB1-AS1, ZFP3-DT, MANF, FBL, IVD, CD151, HTT-AS, RCC1, PPP2R3C, ENSG00000270149, TEAD2, DENND10,
AC008870.3, SACK1G, LITATS1, RNF220, SMAD2, PLSCR1, CNTD1, AC124057.1, CSE1L-DT, NSD1, SMIM5, APOB, CSDE1, NAV1, ENSG00000226570, HAGH, IPO8, MBLAC1, RBMXL2, ENSG00000268434, KRT73, OTOF, TMEM250, SLC4A3, SPOCK2,
TBC1D17, DYSF, SDHAP2, CYB5R3, UBFD1, ENSG00000280023, MTOR, SGMS2, ZCCHC8, INTS10, ENO1, KANSL1-AS1, MIS18A, AL731571.1, PAM16, AC064834.1, ZNF639, CFAP52, AC135048.3, LOC100507053, NR1H3, AL161729.2, SARAF, TMEM204, STX18-AS1,
TFCP2L1, USP39, KCNIP2, NFE2L2, STX4, TEX264, BAZ1A-AS1, ENSG00000241143, CPS1, AC005387.2, CENPB, SPAG7, HMGB3P22, SSBP1, LOC105371824, ENSG00000267526, LOC124901526, RGL3, CCAR2, FBXO28, ATN1, AP001107.4, MOGS, ANKRD52, TMEM9B,
ENSG00000281126, FARP2, ENSG00000247853, MYBBP1A, RPAP1, RAD23A, MIR378C, EP300-AS1, CIMAP1B, SOX6, RHEB, PRKCZ, AL139287.1, ENSG00000238164, AC087388.1, DNAJC3-DT, AC022167.2, SELENOT, ENSG00000151327, SNORA30, NEU4, GALNS, ENSG00000268797, ZNF580, PSTPIP1,
TRPV3, ENSG00000279407, TRPC4AP, ENSG00000236751, KHDC3L, ATP1A2, SDK2, PHB2, AL022323.4, DHX32, ARPC5L, GFAP, Z97192.1, SNRPG, RUFY1, AC008572.1, ENSG00000263020, NOP2, IL40, CDC42BPG, UBOX5-AS1, S100A14, AC011479.3, SNX15, DFFB,
TIGD5, RPL15, NDUFC2-KCTD14, TSSK3, TXNDC11, UBC, ENSG00000259867, MTAP, BRD2, KIF5A, PIGC, DUS1L, NALT1, CIAPIN1, ENSG00000258466, SLC35E1, AKIRIN2, DDX18, TINAGL1, ENSG00000229511, AL157392.3, ARHGEF10L, SFSWAP, RNF31, ETAA1,
PRPSAP1, AC010761.2, AL691482.3, ENSG00000279262, UBAP2, SLC2A4RG, RTN4R, FRMD1, LOC101928188, TRAPPC4, PDCD7, RN7SL812P, AC009065.6, SMPD4, RERE, PRKD2, H2AC15, RNPEPL1, ARHGEF7, MIR3132, MIR6767, MFF-DT, VARS1, AC011461.1, ATP5F1E,
INTS11, AL138918.1, ZNF324B, MANEA-DT, TOMM22, ARC, ATRX, ENSG00000272921, CAPN15, ENSG00000234265, R3HDM4, PLEKHG6, GALT, MAP2K7, RPL34, GET4, CTSD, KBTBD13, AC120498.8, TBX1, CDC42EP1, ENSG00000258017, KMT2A, BAIAP2, PHOSPHO1,
PODN, LINGO1-AS3, AC022154.1, AGBL5, FICD, LINC03011, RPL22L1, RNF213-AS1, AL592301.1, LIMS2, CES2, RPLP1, AP001432.1, SERTAD1, CTNS, ENSG00000249494, MTCH1, SCAMP4, LLGL2, MAFK, MBOAT2, ENSG00000251112, ENSG00000267506, DNAJB12, HINFP,
AFF4-DT, ATAD1, AC124283.1, CEP295NL, SLC25A12, ANKRD11-AS3, PSMD4, SNCG, MSANTD3, TRIP6, AC099398.1, PLEKHG4B, ACSL3, RNF40, ABHD17A, DCST1-AS1, CD27-AS1, RGL2, WFS1, TOP2A, LSM6, PPM1G, SEMA6A, FASTKD1, CRYBB2P1,
AC022966.1, FAUP3, NLGN4X, ENSG00000225808, TMEM259, STRAP, AC114956.3, ATP6V1B2, CCNYL1, TMBIM1, MT-TT, AP1G2, ENSG00000229167, BAMBI, ASB16-AS1, PAK1IP1, NDUFS4, PPA2, RC3H1, MAFG-AS1, ENSG00000277830, TAB1, LILRB3, LRRC45, MTND5P11,
DDIT4-AS1, ENSG00000267598, SNORD15A, MCCC1, NEDD4L, CFAP184-OT1, RNF138, MIER2, ATG5, CCT5, AMPD2, TALDO1, KNOP1, VEGFA, IQCC, MCM7, ZNF57, MTR, MTUS2, PEG10, TPM3, HSPBP1, CARD10, CDKN1A, RN7SL784P,
GGT1, ENSG00000182257, RABGEF1P1, AC020659.2, IRF7, NFATC4, ENSG00000271711, CKMT2, ADAD1, ENSG00000249319, ESF1, ENSG00000276570, ETS2, ENAH, AHSA2P, UCHL3, MAP1S, COL5A1, TBC1D28, PURB, ZNF440, ASNS, DAG1, DDB1, CNEP1R1,
ENSG00000279861, DCAF8, RNF41, ARHGEF11, SCAMP2, SPOUT1, STX18, PCSK7, CENPS, PHACTR4, PPP4R3B, TECPR2, AC137579.2, SNORD54, HMGA2, RNU1-125P, FAM219B, GTF2A2, TM9SF1, GANC, AL353771.1, NEAT1, LRCH4, PNRC1, FBXO38,
SCARF2, ADPRM, LOC124905119, MTIF2, ENSG00000277602, ZNF408, COL19A1, ENSG00000226510, AC018410.2, TRIM37, CNIH1, SNORD58B, RNU4-2, AL133297.1, RRP12, TBC1D23, RNU5E-1, TNFAIP1, MIR4688, ISY1, GRID1, GRK6, MTFR2, PPP1R35, KRI1,
SNORD97, LSP1, SEPTIN8, LIG1, NDUFAF4, PABPC1L, AKAP11, CELSR2, HSPA4, AC244517.11, P2RX4, MIR6893, ARID3A, CMARR, MIR337, DET1, MGAT4A, SLC39A13-AS1, AC127002.2, ACSL5, SNORD116-1, SFPQ, SLC34A3, ENSG00000238165, DKC1,
INPP4A, APTX, TRPT1, ARHGAP12, LOC100996437, TAFA5, SBNO2, NOCT, ENSG00000279347, MKNK2, DNAAF10, NAPG, NUDT3, HDAC4, CEP68, LENG9, NOP53, HSPD1, AL513218.1, ENSG00000255933, TP53, LRP5, RNF113A, GATB, LINC01090,
APOBEC3D, PITRM1, JUP, SEC62, FTL, VCPKMT, FIBP, SPTBN2, LOC105372165, POMT2, WDR12, UBR4, RPL12P49, ENSG00000228335, STMN3, COQ8B, MRPL30, CXCR6, ENSG00000250770, SPECC1L-ADORA2A, AC090607.5, ENSG00000167807, LRCH3, TTC19, CSNK1G2,
ACTN1, ENSG00000259086, UROS, AC007663.3, GGCX, AL137009.1, LRATD1, SNORD36A, CUL5, KPNA3, MYL6B, SMC3, MIR6779, EPG5, ENSG00000269095, PHTF1, SEC16A, NMT1, THOP1, AC009542.1, ENSG00000219186, ENSG00000267265, MGAT1, MT-TC, LINC01145,
PLVAP, APH1B, MIR4254, LCN10, ZFYVE16, RN7SL364P, TAGLN2, AC005841.1, DTYMK, ASPA, MVD, RNU4-1, MUC5B, CBARP, EXD3, TJP1, LINC00567, SALL3, RBM33, SHC2, TAF11, ENSG00000236200, ADGRD2, TEDC1, DHX34,
ENSG00000280407, RN7SL381P, MIR23A, ZFP36, ENSG00000271698, STPG3, POLB, PA2G4, FES, SNHG25, RAP1B, AL121772.3, ARHGAP32, ARHGAP23, TRIB3, PISD, ZNF274, PLK2, EAPP, COBL, AC090589.3, AP004609.3, SDHAP3, PLS1, H3C12,
SPOP, CCDC117, SNORD105B, ALKBH1, CAD, SPPL2B, FMO1, EIF3B, ENSG00000273154, PDXDC1, TMEM9, ENSG00000261265, CUL7, L3MBTL1, MIR6819, MDGA2, ENSG00000261779, ECD, NDST1, UNK, ENSG00000272154, ZNF628, ENSG00000271991, TSC2, TTC7A,
PEX19, ERF, CCDC59, KXD1, ENSG00000280968, ARHGAP9, LCN1, PMM1, XPO1, AKT1S1, B4GAT1-DT, COTL1, DYRK1B, GCN1, HSPA8, CLU, ANKRD37, DARS1, SPARC, POGK, SNORD88A, SEPTIN7, NEDD8-MDP1, MIR1238, HERC2,
DOT1L-AS1, NR2C1, SNRPD3, SEC13, KNL1, MFAP5, MN1, GPR158, ENSG00000227068, CTTN, AC074032.1, PODNL1, ZC4H2, TWIST2, ENSG00000248925, EEA1, ENSG00000242687, ZNF740, ENSG00000236514, COIL, ZNF84-DT, H4C13, KRTAP10-2, TRIM59, DHPS,
SYNJ2, JAKMIP1, DNAJB5, IGFALS, HNRNPD, HECTD3, NXT1, MKKS, MIF, LOC101927557, GGPS1, ENSG00000279704, CD276, SOX7, SMG1, THAP7-AS1, TSTD1, MYMK, AIDA, CABYR, SNRPE, CEP192, MPDU1, PHF19, AC005329.2,
FKBP9P1, CSK, SPTB, SERTAD3, MINK1, ENSG00000229299, MIR6807, RPL24, RRAS2, EEF2K, ADGRA1, HMGCS1, AC120498.2, GOLGA7B, CHTF18, PRAF2, NUS1, MIR6880, ID3, TRAPPC14, TICRR, AF186192.1, ENSG00000197912, ARHGAP29-AS1, ICE2,
CNTROB, TUBB2A, TCP11, MBD2, MIR4673, TMEM120B, C15orf62, BRPF1, SRSF9, AD000671.3, NAP1L1, AL162274.2, CPAP, RNF216P1, LGALS3BP, SNORD1C, LOC101930028, ATG9A, FAM86C2P, WRAP53, AC048341.2, HOMER1, BCORL1, RPS6KA4, FKBP10,
PKP1, CFAP410, ENSG00000279441, OSBP2, ARHGEF39, GLG1, NAMPT, ABCA13, CST13P, MAU2, PSD, SNORA40B, RRAS, ADCY5, NPDC1, AL109838.1, NUDT19, NRDC, CDC27, CRYBG2, SPIDR, IRF1, SNORD26, TXNDC9, HIF1A-AS3,
SNORD37, PSMG1, PIK3CD, ENSG00000254893, MED16, ZC3H18, DPYSL4, COPS3, GINS4, NFATC2IP-AS1, SLC66A2, ENSG00000249085, ZNF276, WNT5A, AP5S1, TRIM25, H1-2, METTL15, ENSG00000242440, RNU12, MIR668, INTS12, BROX, TCN2, ENSG00000278333,
MIR6829, IRF9, LINC01696, ENSG00000279700, MIR5008, SNORD27, ZKSCAN8, OVOL1, HAPSTR1, USP17L18, NHLRC3, MBTD1, MIR7152, ENSG00000281420, CTNNB1, NAT10, RPSAP31, BNIP1, ODR4, NPC1L1, ATP5MK, GOLGA8A, CCDC86-AS1, AL596442.2, SRSF4,
LMAN1, GPN3, SPNS1, LAMA5-AS1, FUT6, SNORD45C, PRR14, WDR45, NAPA, SLC30A6-DT, KRTAP4-2, CENPO, RPLP2, H2AC25, CHMP4A, TRIM6, ENSG00000280129, POLR2B, BRD1, FAM161B, HDAC5, AC106820.3, ENSG00000272442, SLX4IP, PRKAR1B-AS2,
ENSG00000272752, TOB1, SNORD116-7, ZMIZ1, KLHL36, MFHAS1, SLC22A23, ENSG00000277427, MBD3, ENSG00000277357, DIAPH1, EXOC3L4, CRAT, ENSG00000260729, GTPBP4, BLOC1S3, NHERF1, LPCAT1, SMCO4, POM121C, NRBF2, DZANK1, ADAP1, CEBPA, ZNF316,
VAC14-AS1, FGFR1OP2, AP005482.3, ZC3HC1, METTL21AP1, ENSG00000256591, AICDA, CTSV, ENSG00000279123, CARS2, KLHDC8B, CECR2, ENSG00000280138, SNORD95, UCKL1, ENSG00000268083, NOM1, ENSG00000241661, UBQLN1, SYT12, PGBD2, EIF5, PPP2R1B, SPAST, MIR8083,
FAM3A, RTN4, CDK18, WBP4, SCYL1, NSD2, VDAC1, ACOT2, LOC124904535, ENSG00000250222, LRP10, KRTAP12-3, GAPVD1, ZNF282, ELF3, GRK4, WASL, APLP1, ITPR1-DT, PMAIP1, ZSWIM7, MIR3907, MIR6511A1, ITGA3, AL592211.1,
RDH5, HOMER3, NOS3, AC068014.1, RXFP4, AC007029.1, ARHGEF37, PCDHGA8, NAT9, ENSG00000255230, GOSR2, ENSG00000259467, ENSG00000261832, PCGF3, TTLL11, COMMD5, LOC100506235, CAPRIN1, GCC2-AS1, CYFIP1, RAB33B-AS1, DSTN, GTF2B, SERHL, ORMDL3,
USP8, ACAP3, NUP43, ENSG00000257921, SESN2, AC136475.9, ENSG00000230289, AL499627.1, USP36, AC013356.2, CARMIL3, RNU2-63P, APMAP, KRT14, TSG101, AC010997.5, RTEL1, MROH1, ARMC6, RNF14P3, IGHMBP2, PRPF40A, NME1, ENSG00000259738, MIR4676,
KRT8P36, ORC5, TOMM40, STC2, FLYWCH1, RPS26, EMC3, CARS1, CDC20, PCBP2, ABI1, LINC02987, DGCR8, ERLIN2, NABP1, NUP62, REC8, RUFY1-AS1, CAMSAP1, HR, ENSG00000278621, PPP3CA, MAP3K20-AS1, JRK, ENSG00000279716,
ST14, SCAP, PLD4, ST3GAL2, ARRDC1, ENSG00000260742, STARD7, ENSG00000141028, ATAD3B, ENSG00000237938, DNASE1L2, DIXDC1, OCLN, PHLDB1, CASTOR3P, MUC15, PDCL2, EDAR, ENSG00000280087, PIGA, COQ9, SDCCAG8, RBM27, IARS1, LRRC46,
NLE1, TPT1, POGZ, OXSR1, MPHOSPH8, NOL7, MICA, LIMS1, SKIC8, PSMA3-AS1, ENSG00000246560, SMG1P3, OGT, ENSG00000280311, PXMP2, DDX46, RTTN, RNU6-1043P, ENSG00000182814, RNF19A, MDM2, AL031186.1, WDR70, AL512770.1, AL513523.4,
MIX23, CEP131, RRP8, ARF4, AMPD3, CDC42EP3, FAM107B, ZNF644, CALN1, AL513327.1, RASSF4, CALM3, ZNF821, SLC6A6, C3orf62, TNPO3, ENSG00000225400, LDHAL6B, PUS1, ZSCAN31, LTBR, MDFI, ENSG00000144455, MRPL11, AJUBA,
DOHH, AC020931.1, DIABLO, SLC25A3, VPS4B, ENSG00000279833, SSRP1, ENSG00000260991, DMPK, ALDH2, DPP7, CDKN1C, PDIA4, FHIP2B, DENND3, LOC124904917, AC011450.1, ENSG00000230715, TYSND1, MIRLET7IHG, AC104123.1, PPP2CB, INPP5D, GTF3C2-AS1, KIF18B,
ENSG00000280032, NR4A1, RAB15, TRIM26, PGD, PRRC2C, SAMD4B, ARL15, SNORD60, SGK1, ENSG00000279073, GPN2, PAFAH1B1, NAPRT, EIF2AK3-DT, UCP2, SNORD15B, SULT6B1, DCAF11, ZNF577, SRMS, ENSG00000229598, ZNF423, NFIC, STAB1,
MOV10L1, PSME4, NUCLEOLIN, FGFR1, RPL3, MIR6877, KLHL42, LINC02314, AGO3, ENSG00000255329, FAU, TGIF1, ZNF865, LPIN1, ENPP7P7, MRPL57, ENSG00000228839, ACTMAP, SCARNA2, DROSHA, MYEOV, INTS1, LOC102723971, SNHG11, YTHDC1,
MIR126, DNAAF11, RPL26L1-AS1, SPSB1, RMND5B, GATAD2B, DNAH17, ACD, GLTPD2, TSC1, MTF2, CST3, CCDC80, RNVU1-19, RPS27AP4, VAV2, KRT6A, ENOPH1, AL034428.1, MSLNL, POLR2F, ENSG00000272869, PSPH, AC009041.3, ENSG00000279821,
PUS7, ENSG00000167459, ENSG00000268564, RBM5, REPIN1-AS1, ENSG00000255517, MIR4690, PPARGC1B, ENSG00000255091, MIR4727, ENSG00000278643, ABLIM2, AC006013.1, PREP-AS1, UQCC2, ENSG00000228532, ZBTB3, MIR661, MPP3, MAPKAPK2, AC073283.2, TOP1, CWC27, C11orf58, DSP,
PICK1, DTX1, MED9, CTNNBL1, GUCA2B, LIG3, AC020911.1, ENSG00000174840, ACTR8, HJURP, POFUT4, KTN1, ZDHHC11B, DUSP2, JARID2, H2AC11, SLC2A5, DDX54, P3H3, MITD1, EIF3D, BUD23, ZBTB47, MCAM, MIR4512,
ENSG00000270008, PTCH2, AC083862.2, NBPF25P, TMEM242, TCEANC2, CPSF4, LMTK1, RNU2-2, AC126175.2, LOC100420423, CBR4, PCNP, SOX9-AS1, IQCE, DHX30, UBE2Z, HSPA4L, LINC00200, ENSG00000228393, MOB2, GPT2, NOL11, AL355490.2, GAS7,
MGRN1, AL442125.2, ALYREF, TRAPPC10, DNM1, NKD1, AC004637.1, XRCC6, ENSG00000272146, GABBR1, ENSG00000214796, ENSG00000269680, RSPRY1, RUSF1-DT, TPI1P2, TRAP1, AEN, ADH5, DDOST, FAM47E, LYRM2, AASDH, NISCH, HDGF, ZBTB48,
ENSG00000230021, AP000692.1, LINC02882, MRPL33, GABARAP, ATP6V0A2, PRPF3, Z97652.1, ADCY2, ART3, EGLN2, CDCA2, SYS1-DBNDD2, STT3B, XKR9, EXOSC3, ASAP2, GTSF1, ABCC10, DFFBP1, TLDC2, RAB40B, GRAMD1B, AC139887.1, FBXL19,
SNORA73A, C19orf38, LOC102546299, PRMT5, ZSWIM8, AP005329.3, ENSG00000267706, UBAC2, MIR4717, ENSG00000277878, MMEL1, AC004461.2, RN7SL744P, SH3PXD2B, GYG2, ILKAP, CACNB1, ENSG00000261886, NCOA6, SMPD1, FLNC, ENSG00000226864, UBE2T, ENSG00000260910, SCGN,
GSK3A, C16orf95, SCN1A, SPRYD4, KIF12, SLC8B1, CTRB1, TNPO2, SNORA24, METTL17, NPHP4, INPP5A, NBR2, SELENON, DOCK6, ZNF8-DT, CROCC2, LAMB2, PDLIM5, DKK3, SORT1, ENSG00000283590, ISG20, NCS1, LCNL1,
ENSG00000223745, CNOT3, HMMR, ENSG00000215909, ENSG00000227702, ABCA17P, MIR4725, AHCY, ENSG00000277718, NVL, CDC37L1, SNORD59A, TMEM167B-DT, MCM3AP, ENGASE, GPHRA, HOMER2, HDGFL1, AFG3L1P, MAPKAPK5, CCNB1, ZSWIM1, SGSH, ENSG00000197182, ATAD5,
AC005519.1, CFLAR, PRDM4, CHRNA4, FMNL2, AL031709.1, GSTCD, TACC2, ATP13A1, KLHL28, SNORD35A, NUP88, C2orf76, SMARCA4, PDLIM7, AK6, ANO9, MIGA2, LINC01503, IL4R, MIR1303, MED8, IFT38, HYOU1, ABCC8,
MIR1276, MYO7A, ENSG00000259755, FANK1, CNN1, LINC03129, AC087289.5, MIR203B, STMN1, ERCC1, GNL1, MIR3153, CD44, ATP6V0D1-DT, SIX1, BAHD1, RAD9A, AC006064.5, MIR6794, DUSP8, POMT1, TRIM15, ZNF793-AS1, ENSG00000260865, SLC26A6,
PTPRE, PLA2G6, ENSG00000247199, ENSG00000278881, PIEZO1, ENSG00000279283, TELO2, TM4SF1-AS1, CFAP210, BICDL1, MIR6771, CCDC180, AC099314.1, SSU72, CNBP, CARD9, CAPN1-AS1, DHX36, H2BC17, ZC3H12A, MAST4, MARCHF4, CIAO2B, GRB7, MIR6811,
PITX2, AC002470.1, Y_RNA, HDAC6, OGFOD3, TMEM43, ENSG00000254616, VPS26C, POLR3B, AC011491.2, FBRSL1, AC022211.3, ENSG00000259522, ZWILCH, ENSG00000204011, ENSG00000260735, UBE2B, RPL12, ENSG00000229455, IL18, ENSG00000223503, SNORA49, AC091917.3, ENSG00000269533, CCDC88B,
RFPL3, KANSL3, C11orf71, ING1, NUP210, IPO7, PTPA, ENSG00000244036, AK1, CLHC1, SCRIB, AC015819.1, ZNF689, ALDH1L1-AS1, PRPF40B, MIR6815, PDPK1, PLAAT4, ITPRIP, MIR3193, DUSP28, HS1BP3, RAD51D, MRPL10, ENSG00000215288,
BOP1, PTDSS1, MMP24OS, USP7, ELF1, RMRP, TMEM86B, ACKR2, MAIP1, GRM6, GABRE, PLCH2, MT-TW, RHOT1, C1orf116, CYTH2, MIR600HG, ERV3-1, ABCF3, TFRC, METAP2, AL590822.2, NLRX1, AL451069.2, RNASEH1,
PHKG2, TLCD3B, SGCA, FAM20A, NBAS, AC005609.2, ENSG00000213453, MTSS2, GPR35, SMC5, SCARB1, PIK3CB, SLC60A2-DT, LINC02540, ATP8B3, RNF19B, RBBP6, ENSG00000216723, ENSG00000254010, TRMO, EMSY, HSPBAP1, NHP2, CCT3, VGLL4,
BSN, TTC7B, PDE4DIPP6, COL17A1, PPL, ENSG00000245904, ENSG00000213612, FOXP4, MIR7845, MTERF3, CCS, TARS3, ENSG00000265342, SULF2, ATP8B4, NADSYN1, CELP, FAH, HNRNPF, IKBKB-DT, SLC26A11, RFWD3, TRIM4, RPN1, PDIA2,
ADORA2A, PRKCZ-AS1, NAIF1, MX1, ARHGAP27, MED19, EME2, COG4, LRTM2, ETV4, SORD, DPCD, AC115099.1, ANKRD20A18P, AC087623.1, ENSG00000250909, ISOC2, LRIG3, MIR6759, ARRDC3, APOC1P1, MCTS2, SNRPA1, ENSG00000237753, ENSG00000258465,
COPA, SPAG9, SETD5, GPN1, GNAI2, SLC39A4, TNFRSF14, SLC67A1-AS, CAPZA2, TMEM268, ACTG1, SLC29A1, ERI3-IT1, FLNA, UTP4, ENSG00000278050, TRDMT1, SULT4A1, ARHGEF15, ALDH3B2, AAAS, PDCD11, CAPZB, COG1, FAM43A,
ZNF384, DTX2P1-UPK3BP1-PMS2P11, LINC02166, ENSG00000278875, RAB33B, MIR6858, ZNF513, YWHAB, MAP2K3, MRPL49, TNNT2, AL359711.2, GCC2, ABL2, AC090510.2, SPPL2A, AC010632.1, MIR6761, FLNB, SNORA71C, CERS2, VPS25, RAB11A, SNORD116-18, ENSG00000279488,
CD81, APRT, DENND2C, AIRE, ADM5, FBN3, ENSG00000215177, MIR4458HG, ERCC6, RN7SKP114, CEP170B, TMEM63A, ARFGAP1, JPT2, SNORA11, CCT2, FPGT-TNNI3K, AP006547.1, ENSG00000224337, DBN1, CDK5RAP1, ENSG00000279792, EMC8, RPL37A-DT, PIM2,
KEAP1, ZBTB11, ENSG00000248015, UMPS, DGKQ, NDUFV1, BCL2L12, FAM131A, PAIP2, SLC25A51, FTCD, AGAP1, PIBF1, RIMOC1, AC131159.2, ENSG00000238173, AC100793.2, PARN, MIR3124, ZNF473, THAP5, COPB1, ENSG00000280354, TUBB6, INPP5K,
TRMT44, ACO2, CLEC16A, PIAS3, GRB2, ENSG00000235994, LINC01606, AL360012.1, NR1D1, SF3A2, MIR4269, FASN, TCP11L1, POLR1E, LRRC37A5P, TRIM16, DHDDS, TSHZ2, TMEM167B, PLCB3, VPS29, PEPD, GEMIN8, Z93241.1, ARMC5,
ZNF112, AC027644.3, LINC01909, MAST3, CDC37, AL020997.2, IFITM10, MIR4653, NUPR1, ISLR2, ABHD17B, RBFOX3, MAPK15, MIR485, CEP89, RNF151, THBS3-AS1, ZNF575, HCP5B, P2RX5, ENSG00000274647, ZMAT5, CLPS, RN7SL306P, CBFB,
MIR6846, NFKB2, PFKL, NUP93-DT, KIF17, NUP188, LNX1, MIR1249, PEX5, HSD17B14, EXOC5, NPHP3, CENPC, ENSG00000215440, KCNC4, ATF7IP2, ITGA7, C12orf43, ENSG00000270604, ATP11A-AS1, AP5M1, AKR1C1, AP006623.1, SCX, MIR1268B,
RPL38, RNF167, PLK1, TMEM80, RNF213, COXFA4, CCDC134, LINC02029, ENSG00000253981, RGL1, IFT27, AC005379.1, GMEB2, AC026191.1, TLE3, RN7SL279P, TMEM255B, CTC1, LARGE2, ENSG00000280675, RTF1, AL590235.1, PLOD3, TANK, POLD1,
ENSG00000270706, HNRNPC, TMED9, BAZ2B, PXDN, TMEM184B-AS1, ENSG00000253653, ENSG00000267475, DGCR6L, FAM135A, RASA4, ZC3H4, MCM2, RPL13A, CCND1, EXD2, FAAH, LTBP4, DDX50, EVI5, DCAF15, RNF43, AL049569.1, PRKCSH, AC138028.4,
CCDC126, EML4, KDM6B, CCDC51, RPS15, MIR6752, IDI1, ARHGAP45, SLC7A10, ZNF767P, SLC25A23, LINC00311, ADNP, ENSG00000215156, MDC1, UBXN2A, AC011465.1, ENSG00000169084, TMEM50B, LOC101927702, AL645941.1, PRPF18, VGF, ENSG00000242953, ENSG00000226558,
DNAJB6, CADM2, SNHG32, PET117, RPL21P65, MT-TS2, ENSG00000264545, AC073263.2, GPI, COL26A1, IRAG1-AS1, B2M, ENSG00000217094, ELL2, SMG6, TOE1, ASH2L, HNRNPK, CNOT11, CIMIP6, GPAA1, GIPC1, MIR5091, RNU7-160P, MIR141,
VWA5B2, TMEM69, AL163974.1, MIR27A, HYAL3, RHOB, RN7SL646P, D2HGDH, AL365330.1, CCDC77, HMBOX1, U2AF1L4, LOC105375614, ENSG00000258957, EPB41L4B, TNPO1, CDC7, EHMT1, MT-TL2, MEPCE, ENSG00000279681, KIAA0930, MFAP1, BCAR3, GNG7,
ENSG00000275756, RNY4, RPL18, STX3, ENSG00000220483, ENSG00000245059, EIF2AK1, ENSG00000226352, GNAS-AS1, KIDINS220, NOP9, MIR202HG, OGA, WSB2, PIGBOS1, AC019349.1, GCFC2, WDR97, ENSG00000254860, ENSG00000187695, NEURL2, MIR6728, CUEDC2, MISFA, SH2D6,
MCM5, CBX3, KLC4, YTHDF2, SOX13, DPEP1, RAB11FIP5, DRG1, CCND3, RN7SL34P, DTNB, VAMP3, NRP1, MIR1227, RNF170, AHCTF1, ENO3, DUSP4, TRIM8, CCN2, TOR3A, ARPC1A, ENSG00000255292, KIF2C, PPFIA1,
C11orf21, POLK, SNORD56, RPL36A, SNORD116-21, PSMB1, RANBP3, KPNA2, AC010969.1, IL34, CRYZ, DR1, CD7, ENSG00000262950, CELSR1, POLR2I, NFKBID, CMTM3, LARP1BP1, ANGPTL2, SLC7A5P1, EIF4B, ENSG00000231770, ZNF391, LOC100130612,
ECE2, ENSG00000238290, CNKSR3, NFKBIA, ARSA, TTC27, EML3, PPP1R3B, LINC00467, ZNF335, WNT2B, HMGXB4, CBX5, PROM2, ZNF561-AS1, CEP83, PAX8, ENSG00000261915, IFRD1, AC068473.2, R3HCC1, ENSG00000146521, MDN1, EPAS1, VGLL3,
CAMK2G, ENSG00000242147, MIR5695, ENSG00000278013, PLIN3, AC114401.1, ANAPC7, SNORA50C, AC108134.3, AL121761.1, AP001469.2, TUBB3, WASHC4, GTPBP1, ENSG00000277192, MIR206, ZNF669, TMEM123-DT, POM121L12, TUBA3D, MAP3K10, DDX28, PJVK, ZNF184, EZH1,
KLF7, MYH9-DT, POM121, TWF2, TTYH2, MCM10, H2AZ1, AC078852.2, CCNDBP1, SEC11A, ENSG00000152926, AC104417.2, TSPYL1, RPS6KA1, RSRP1, LOC102723335, WDR74, FRMD4B, PPP1CC, CSF2RB, ENSG00000259160, UBE2I, LINC01547, DISP2, PMVK,
KIF1A, SELPLG, FAM163B, SPATA33, SMPD3, FBXO42, MFAP2, CAMTA1, ITSN2, AL109923.1, RPS6KL1, ERBB2, AXIN1, ZNF496, BCL6B, PPP3CB, ISCA1, TROAP, VPS35L, METTL2A, AL049840.4, DISP1, SFT2D3, PKP4, PCDHA11,
DAGLB, RPL8, MMP2, CRTC1, PRKAR1B-AS1, ENSG00000262879, AC010325.2, LTA4H, MGME1, MED13, SLPI, ZNF41, LXN, C21orf58, RPL21P125, ENSG00000235262, RNU1-124P, AC006111.1, POLN, ENSG00000182109, PSMD8, OTULIN-DT, OSCP1, ENSG00000255965, VAC14,
SNORD36B, PARL, HEXIM2-AS2, MT-TH, RN7SL803P, VAMP1, LOC124905349, RPS6KB1, PPP5C, MAPK12, ENSG00000268729, AC003070.1, C5orf15, IER3IP1, ENSG00000236790, ENSG00000265303, TMPRSS11F, STRBP, NRBP2, CYYR1-AS1, USF1, AL139246.4, U2SURP, MIR593, CCDC57,
ENSG00000261067, AL627171.1, PINK1-AS, LINC01270, RPL11, ENSG00000225193, ENSG00000204529, PSMC4, FAM120A, RAB11FIP4, CALR, EDRF1-DT, GJC1, CARMIL2, PTPRH, AP2M1, TINF2, RPS6P25, BTF3, TAPBPL, PEX11G, CFD, PFKFB3, SNORD116-5, RPL23,
CARM1, SNORD43, KDM5C, BMS1, CAPN7, ATP6V1C2, SMG8, FBLN1, SSPOP, UBA1, ICAM1, MSTO1, PYGM, ANXA11, CBFA2T3, CCDC92, CIBAR2, TEPSIN, NRXN2, ENSG00000272273, EFNB2, GRTP1-AS1, AC093503.1, CASC18, RN7SL160P,
RCL1, CDR2, TEX35, POLL, ENSG00000231154, CNTNAP2, TSSC4, PROSER1, SCO2, TRAK1, BKGD, ARHGDIA, AC004466.1, DRD2, POR, MIR3196, SNHG20, ENSG00000174403, MALAT1, ERBB3, MAML1, SLC47A2, UNC119B, ENSG00000280300, BET1L,
LINC01561, ZSWIM8-AS1, RAB4B, ENSG00000245768, NIPSNAP3B, TP53I11, NDUFAF5, LOC127814295, SACK1A, MIR6855, GALE, PTCH1, SQLE, SUCO, ENSG00000252461, GAL3ST2, FARP1, RN7SL23P, DIPK1B, NOSIP, DSC1, RPS13, ADAR, ENSG00000227110, ENSG00000237382,
ATP8B1, TEX10, CEMIP, RPL17-C18orf32, RPL14, RPL36, C1orf159, SCG5, EIF4E2, ICMT, RMDN1, RCBTB1, ENSG00000224126, NGEF, UVSSA, ENSG00000279489, VLDLR-AS1, PTPN21, SH3BP5L, SPINDOC, PLXNB3, CFAP20DC, FST, H1-10, LLPH,
ZZZ3, HERPUD1, CABLES1, ENSG00000248996, SNAPC4, CLCN2, TMEM40, IFNGR1, SLC25A29, TXNDC17, BAIAP2-DT, ARHGAP39, AC087301.1, EEF1AKMT3, AC090360.1, INSYN1, HHATL-AS1, EIF2S2, AC008737.1, AC017083.1, LINC00661, B3GAT1, TRAV40, OPA3, C1orf167,
AC016773.1, NELFE, AC130371.1, REEP2, AL031665.2, FIP1L1, CYP2F1, TSNARE1, MMRN2, TRRAP, DNPEP, PER1, LBR, MACROH2A1, LNX1-AS1, AC012615.1, TMA7, MGAT4C, HRAS, EMG1, RPS6KB2, EPM2A, RNA5SP440, ENSG00000237517, CHEK2,
MROH5, ANPEP, SDAD1-AS1, G6PD, ARHGEF18, SRFBP1, BAZ1B, NRXN3, UBXN6, SNORD125, AC073508.3, PTPRVP, WDR27, SEMA4G, ENSG00000151067, STX16, RPRD1B, KRABD2, CYP4F33P, AL162431.1, PKM, SGSM3, MYO15B, GET1, CUL9,
KYAT1, CCT6P3, MAPK6, AL391119.1, PSMB2, AC011815.1, TXLNA, CCDC162P, CHMP7, NACC2, ENSG00000276189, SMURF2, AL022328.1, ZNF778, LIME1, BORA, AL049840.3, AP001469.1, PRSS53, CHCHD4, RNF207, B4GAT1, MIR551A, DLGAP5, MTO1
